dephospho-CoA kinase activity
Arabidopsis thaliana, Gene Ontology annotations

Catalysis of the reaction: 3'-dephospho-CoA + ATP = ADP + CoA + 2 H+.

Identifier: GO:0004140
Parent terms: is a kinase activity; is a phosphotransferase activity, alcohol group as acceptor
Aspect: molecular function
Evidence codes: IBA biological aspect of ancestor; IDA direct assay; IEA electronic annotation

Genes annotated directly (2):
- COAD (4-phosphopantetheine adenylyltransferase): enables, IBA
- ATCOAE (dephospho-CoA kinase family): enables, IDA PMID:12860978; IEA; IBA
